FOXA3 (forkhead box A3)
Homo sapiens, TFLink, small-scale evidence

Targets (2):
- CYP3A4 (cytochrome P450 family 3 subfamily A member 4): inferred by curator [TRRUST]; PMID 29087512, 19706729
- CYP3A7 (cytochrome P450 family 3 subfamily A member 7): inferred by curator [TRRUST]; PMID 29087512, 19706729
